Organism: Homo sapiens
Source: Probes & Drugs

Targets (6):
- CYP19A1 (cytochrome P450 family 19 subfamily A member 1): biochemical pActivity 7.16
- CYP2A6 (cytochrome P450 family 2 subfamily A member 6): biochemical pActivity 6.8
- CYP11B1 (cytochrome P450 family 11 subfamily B member 1): cellular pActivity 6.42
- CYP2B6 (cytochrome P450 family 2 subfamily B member 6): biochemical pActivity 4.92
- CYP17A1 (cytochrome P450 family 17 subfamily A member 1): biochemical pActivity 4.92
- CYP11B2 (cytochrome P450 family 11 subfamily B member 2): cellular pActivity 6.67

Compound: PD178960
